HOXC6 (homeobox C6)
Homo sapiens, DoRothEA, low-confidence levels D and E

Confidence scale: A (highest, curated) to E (lowest, predicted from motifs or co-expression)

Confidence E, negative mode of regulation (2):
- MME (membrane metalloendopeptidase)
- IGFBP3 (insulin like growth factor binding protein 3)

Confidence E, positive mode of regulation (50):
ADAM33, AKIP1, ASPA, CCDC102A, CDPF1, COL1A2, DCP1B, EMX2, EN1, ENTPD1, EPB41L2, FLRT2, GFRA3, HOXA10, HOXA6, HOXA7, HOXA9, HOXB7, HOXC10, HOXC11, HOXC4, HOXC8, HOXC9, HOXD8, KIAA1614,
L1CAM, MXRA8, NDNF, NFATC4, NIM1K, NPR2, NTM, PCDH18, PHF19, PLP1, S100A13, S100B, SCN9A, SHC4, SHOX2, SLIT3, SLITRK2, SPMIP5, STXBP1, TBX18, THSD1, TMCC2, TRABD2B, TTLL7, ZNF500
